GO term: lipid-A-disaccharide synthase activity
Species: Arabidopsis thaliana
Database: Gene Ontology annotations
Description: Catalysis of the reaction: a lipid X + a UDP-2-N,3-O-bis[(3R)-3-hydroxyacyl]-alpha-D-glucosamine = a lipid A disaccharide + UDP + H+.
Identifier: GO:0008915
Parent terms: is a UDP-glycosyltransferase activity; is a hexosyltransferase activity
Aspect: molecular function
Evidence codes: IBA biological aspect of ancestor; IEA electronic annotation; IMP mutant phenotype

Genes annotated directly (1):
- LpxB (transferases, transferring glycosyl groups): enables, IMP PMID:21709257; IEA; IBA
